# positive regulation of endothelial cell-matrix adhesion

Organism: Sus scrofa
Source: Gene Ontology annotations
Aspect: biological process
Evidence codes: IEA electronic annotation; ISS sequence or structural similarity

Any process that activates or increases the frequency, rate or extent of endothelial cell-matrix adhesion.

Genes annotated directly (3):
- PLPP3 (phospholipid phosphatase 3): involved in, IEA
- RRAS (RAS related): involved in, IEA
- FUT1 (fucosyltransferase 1 (H blood group)): involved in, IEA; ISS

Identifier: GO:1904906
Synonyms: up regulation of endothelial cell-matrix adhesion; up-regulation of endothelial cell-matrix adhesion; upregulation of endothelial cell-matrix adhesion
Parent terms: is a positive regulation of cell-matrix adhesion; is a regulation of endothelial cell-matrix adhesion
Regulates: positively regulates endothelial cell-matrix adhesion
